GO term: proteoglycan metabolic process
Species: Homo sapiens
Database: Gene Ontology annotations
Description: The chemical reactions and pathways involving proteoglycans, any glycoprotein in which the carbohydrate units are glycosaminoglycans.
Identifier: GO:0006029
Synonyms: proteoglycan metabolism
Parent terms: is a glycoprotein metabolic process
Child terms with annotated genes: proteoglycan biosynthetic process (74); proteoglycan catabolic process (23); heparan sulfate proteoglycan metabolic process (42); heparin proteoglycan metabolic process (15); keratan sulfate proteoglycan metabolic process (18); chondroitin sulfate proteoglycan metabolic process (32); dermatan sulfate proteoglycan metabolic process (17)
Aspect: biological process
Evidence codes: IEA electronic annotation; IMP mutant phenotype; TAS traceable author statement

Genes annotated directly (6):
- ADAMTS12 (ADAM metallopeptidase with thrombospondin type 1 motif 12): involved in, IEA
- CNMD (chondromodulin): involved in, TAS PMID:10103018
- PPARD (peroxisome proliferator activated receptor delta): involved in, IEA
- B4GALT7 (beta-1,4-galactosyltransferase 7): involved in, TAS PMID:10473568; IMP PMID:16583246
- HPSE (heparanase): involved in, TAS PMID:10446189
- ADAMTS7 (ADAM metallopeptidase with thrombospondin type 1 motif 7): involved in, IEA

Further genes annotated to more specific terms (96):
ADAMTS20, ADAMTS4, ANGPT1, ARSB, B3GALT6, B3GAT1, B3GAT2, B3GAT3, B3GNT2, B3GNT3, B3GNT4, B3GNT7, B4GALT4, B4GAT1, BMPR1B, BMPR2, BTK, CANT1, CHPF, CHPF2, CHST1, CHST10, CHST11, CHST12, CHST13,
CHST14, CHST15, CHST2, CHST3, CHST5, CHST6, CHST7, CHST8, CHST9, CHSY1, CHSY3, CSGALNACT1, CSGALNACT2, DSE, DSEL, EXT1, EXT2, EXTL1, EXTL2, EXTL3, FAM20B, FOXL1, GAL3ST3, GAL3ST4, GALNS,
GLB1, GLCE, GNS, GPC1, GUSB, HEXA, HEXB, HGSNAT, HPSE2, HS2ST1, HS3ST1, HS3ST2, HS3ST3A1, HS3ST3B1, HS3ST4, HS3ST5, HS3ST6, HS6ST1, HS6ST2, HS6ST3, HYAL1, HYAL4, IDS, IDUA, IGF1,
NAGLU, NDST1, NDST2, NDST3, NDST4, PXYLP1, SGSH, SLC10A7, SLC35B2, SLC35D2, ST3GAL1, ST3GAL2, ST3GAL3, ST3GAL4, ST3GAL6, SULF1, SULF2, UGDH, UST, XYLT1, XYLT2
